Organism: Homo sapiens
Source: Gene Ontology annotations
Aspect: molecular function
Evidence codes: IBA biological aspect of ancestor; IC inferred by curator; IDA direct assay; IEA electronic annotation; IPI physical interaction; ISS sequence or structural similarity; TAS traceable author statement

Genes annotated directly (11):
- ACSS2 (acyl-CoA synthetase short chain family member 2): enables, IC PMID:10843999; IEA
- FBP1 (fructose-bisphosphatase 1): enables, IDA PMID:10222032; IDA PMID:18650089; IDA PMID:8387495
- ACSS1 (acyl-CoA synthetase short chain family member 1): enables, IEA
- CFAP45 (cilia and flagella associated protein 45): enables, IDA PMID:33139725
- PRKAG2 (protein kinase AMP-activated non-catalytic subunit gamma 2): enables, TAS; IBA; IEA
- MPPED2 (metallophosphoesterase domain containing 2): enables, ISS; IEA
- AK8 (adenylate kinase 8): enables, IDA PMID:33139725
- PRKAG1 (protein kinase AMP-activated non-catalytic subunit gamma 1): enables, TAS; ISS; IBA; IEA
- PRKAG3 (protein kinase AMP-activated non-catalytic subunit gamma 3): enables, TAS; IBA
- APRT (adenine phosphoribosyltransferase): enables, IDA PMID:15196008; IBA
- PYGL (glycogen phosphorylase L): enables, IDA PMID:10949035; IDA PMID:10980448

Complexes and other annotated entities (5):
- AMPK complex, alpha1-beta1-gamma1 variant: enables, IPI PMID:30478170
- AMPK complex, alpha1-beta2-gamma1 variant: enables, IPI PMID:25412657
- AMPK complex, alpha2-beta1-gamma1 variant: enables, IDA PMID:9693118
- AMPK complex, alpha2-beta2-gamma1 variant: enables, IDA PMID:29657085
- AMPK complex, alpha2-beta2-gamma3 variant: enables, IPI PMID:25412657

GO term: AMP binding
Binding to AMP, adenosine monophosphate.
Identifier: GO:0016208
Parent terms: is a adenyl ribonucleotide binding; is a anion binding; is a cation binding
